supraesophageal ganglion
Drosophila melanogaster, Alliance of Genome Resources curated wild-type expression

The pre-oral neuropils of the brain located above and some of it below the esophagus, comprising three fused ganglia (protocerebrum, deutocerebrum, and tritocerebrum) in the head.

Identifier: FBbt:00003626
Parent terms: is a ganglion; part of brain
Child terms with annotated genes: embryonic brain (1322); larval brain (734); deutocerebrum (281); tritocerebrum (52); supraesophageal zone (865); adult cerebral ganglion (765)
Further genes annotated only to more specific terms: 2142

Genes expressed here (67):
- acj6 (abnormal chemosensory jump 6): (embryonic stage, RNA in situ) PMID:1673230
- Act42A (Actin 42A): (embryonic stage, transcript expression) PMID:1694472
- Act5C (Actin 5C): (embryonic stage, RNA in situ) PMID:1694472
- ap (apterous): (embryonic stage, RNA in situ) PMID:1524829
- AP-2alpha (Adaptor Protein complex 2, alpha subunit): (embryonic stage, immunohistochemistry) PMID:9285813
- arm (armadillo): (embryonic stage 14, protein expression) PMID:2225066; (embryonic stage 13, protein expression) PMID:2225066; 2 more
- ato (atonal): (adult stage, immunohistochemistry) PMID:10774724
- ATPsynO (ATP synthase, oligomycin sensitivity conferring protein): (adult stage, in situ reporter)
- ben (bendless): (pupal stage, RNA in situ) PMID:8394720; (third instar larval stage, RNA in situ) PMID:8394720; 1 more
- betaTub56D (beta-Tubulin at 56D): (embryonic stage 13, RNA in situ) PMID:3125412
- bnb (bangles and beads): (embryonic stage, RNA in situ) PMID:2693037
- bsh (brain-specific homeobox): (dorsal closure stage, immunohistochemistry) PMID:8101170; (embryonic stage 11, immunohistochemistry) PMID:8101170; 5 more
- Cam (Calmodulin): (adult stage, in situ reporter)
- CaMKII (Calcium/calmodulin-dependent protein kinase II): (pupal stage, RNA in situ) PMID:10403830
- cas (castor): (embryonic stage, RNA in situ) PMID:1418995
- CASK (CASK): (adult stage, immunohistochemistry) PMID:11409895; (pharate adult stage P15(ii), immunohistochemistry) PMID:11409895; 15 more
- CG42748 (uncharacterized protein): (adult stage, in situ reporter)
- ChAT (Choline acetyltransferase): (adult stage, in situ reporter) PMID:8586966
- CtsB (Cathepsin B): (adult stage, in situ reporter)
- da (daughterless): (embryonic stage, immunohistochemistry) PMID:8217842
- dap (dacapo): (embryonic stage, RNA in situ) PMID:8980230
- disco (disconnected): (embryonic stage, in situ reporter) PMID:1901262
- E(spl)m4-BFM (Enhancer of split m4, Bearded family member): (embryonic stage 10, RNA in situ) PMID:16453817
- E(spl)m5-HLH (Enhancer of split m5, helix-loop-helix): (embryonic stage 10, RNA in situ) PMID:16453817
- E(spl)m7-HLH (Enhancer of split m7, helix-loop-helix): (embryonic stage 10, RNA in situ) PMID:16453817
- E(spl)m8-HLH (Enhancer of split m8, helix-loop-helix): (embryonic stage 10, RNA in situ) PMID:16453817
- east (enhanced adult sensory threshold): (embryonic stage, transcript expression) PMID:1426631; (embryonic stage, RNA in situ) PMID:1426631
- emc (extra macrochaetae): (embryonic stage 15, RNA in situ) PMID:7956831
- ewg (erect wing): (embryonic stage, RNA in situ) PMID:2496301
- Fkbp12 (FK506-binding protein 12kD): (embryonic stage 17, immunohistochemistry) PMID:30637096
- Hem (HEM-protein): (embryonic stage 14, RNA in situ) PMID:7643388
- hig (hikaru genki): (embryonic stage, RNA in situ) PMID:8461133
- HisRS (Histidyl-tRNA synthetase): (adult stage, in situ reporter)
- Hr39 (Hormone receptor-like in 39): (embryonic stage 16, transcript expression) PMID:8479913
- InR (Insulin-like receptor): (embryonic stage, immunohistochemistry) PMID:7628438
- jing (jing): (embryonic stage 9, in situ reporter) PMID:12015288; (embryonic stage 9, RNA in situ) PMID:12015288
- l(2)gl (lethal (2) giant larvae): (embryonic stage, immunohistochemistry) PMID:12222562
- mnb (minibrain): (embryonic stage, RNA in situ) PMID:7857639
- Mondo (mondo): (adult stage, in situ reporter)
- mRpS9 (mitochondrial ribosomal protein S9): (adult stage, in situ reporter)
- na (narrow abdomen): (adult stage, immunohistochemistry) PMID:12498692
- nAChRalpha2 (nicotinic Acetylcholine Receptor alpha2): (embryonic stage, RNA in situ) PMID:1697262
- nAChRbeta1 (nicotinic Acetylcholine Receptor beta1): (embryonic stage 17, RNA in situ) PMID:2624744; (embryonic stage 14, RNA in situ) PMID:2624744; 3 more
- NaCP60E (Na channel protein 60E): (adult stage, immunohistochemistry) PMID:12488978
- Nlp (Nucleoplasmin): (adult stage, in situ reporter)
- nrv2 (nervana 2): (adult stage, in situ reporter) PMID:10452950
- Optix (optix): (embryonic stage 12, RNA in situ) PMID:9724757
- pb (proboscipedia): (embryonic stage, immunohistochemistry) PMID:2850265
- Pc (Polycomb): (embryonic stage, immunohistochemistry) PMID:8095152
- per (period): (adult stage, immunohistochemistry) PMID:1382123
- Pex7 (Peroxin 7): (embryonic stage 12, RNA in situ) PMID:32191843; (embryonic stage 9, RNA in situ) PMID:32191843; 2 more
- Ptp99A (Protein tyrosine phosphatase 99A): (embryonic stage 17, immunohistochemistry) PMID:1662390; (embryonic stage 15, immunohistochemistry) PMID:1662390; 3 more
- repo (reversed polarity): (larval stage, immunohistochemistry) PMID:15084282; (prepupal stage, immunohistochemistry) PMID:15084282
- sd (scalloped): (embryonic stage, in situ reporter) PMID:1547938; (embryonic stage, RNA in situ) PMID:1547938
- Ser (Serrate): (embryonic stage, immunohistochemistry) PMID:1840519; (embryonic stage, RNA in situ) PMID:1840519; 1 more
- shi (shibire): (embryonic stage 16, RNA in situ) PMID:1478960; (embryonic stage 13, RNA in situ) PMID:1478960; 6 more
- slou (slouch): (embryonic stage, immunohistochemistry) PMID:1980118
- spas (spastin): (embryonic stage 16, RNA in situ) PMID:12908108; (embryonic stage 17, RNA in situ) PMID:12908108
- Src42A (Src oncogene at 42A): (embryonic stage 16, RNA in situ) PMID:8682295; (embryonic stage 13, RNA in situ) PMID:8682295; 2 more
- Sry-delta (Serendipity delta): (dorsal closure stage, immunohistochemistry) PMID:2511050; (embryonic stage 17, immunohistochemistry) PMID:2511050; 5 more
- Tdc2 (Tyrosine decarboxylase 2): (adult stage, in situ reporter) PMID:20967276
- Ten-m (Tenascin major): (embryonic stage 13, RNA in situ) PMID:8070401
- tgo (tango): (embryonic stage, immunohistochemistry) PMID:9409674
- Trf (TBP-related factor): (embryonic stage, transcript expression) PMID:8429912
- trx (trithorax): (embryonic stage, RNA in situ) PMID:7924996
- Unc-115a (Uncoordinated 115a): (embryonic stage 12, RNA in situ) PMID:17505850
- vvl (ventral veins lacking): (embryonic stage, RNA in situ) PMID:1673230
